Organism: Drosophila melanogaster
Source: Gene Ontology annotations
Aspect: biological process
Evidence codes: IMP mutant phenotype

Genes annotated directly (2):
- Nrg (Neuroglian): involved in, IMP PMID:10876654
- shep (alan shepard): involved in, IMP PMID:24931409

GO term: female courtship behavior
The behavior of a female, for the purpose of attracting a sexual partner.
Identifier: GO:0008050
Synonyms: female courtship behaviour
Parent terms: is a courtship behavior; is a female mating behavior
